# protein import into peroxisome membrane (GO:0045046)

Organism: Homo sapiens
Source: miEAA, GO Annotations indirect mature

microRNAs (81):
- hsa-miR-101-3p
- hsa-miR-1183
- hsa-miR-124-3p
- hsa-miR-1252-3p
- hsa-miR-1273h-3p
- hsa-miR-128-3p
- hsa-miR-141-3p
- hsa-miR-1468-3p
- hsa-miR-1909-5p
- hsa-miR-1913
- hsa-miR-192-5p
- hsa-miR-19a-3p
- hsa-miR-19b-3p
- hsa-miR-200a-3p
- hsa-miR-20b-3p
- hsa-miR-215-5p
- hsa-miR-22-3p
- hsa-miR-221-3p
- hsa-miR-25-3p
- hsa-miR-298
- hsa-miR-302c-3p
- hsa-miR-31-5p
- hsa-miR-3156-3p
- hsa-miR-3189-5p
- hsa-miR-32-5p
- hsa-miR-324-3p
- hsa-miR-361-5p
- hsa-miR-3678-3p
- hsa-miR-369-3p
- hsa-miR-374a-5p
- hsa-miR-374b-5p
- hsa-miR-3973
- hsa-miR-4286
- hsa-miR-4301
- hsa-miR-4703-3p
- hsa-miR-4720-3p
- hsa-miR-4758-3p
- hsa-miR-4804-3p
- hsa-miR-518a-5p
- hsa-miR-520f-3p
- hsa-miR-527
- hsa-miR-548a-5p
- hsa-miR-548ab
- hsa-miR-548ad-5p
- hsa-miR-548ae-5p
- hsa-miR-548aj-5p
- hsa-miR-548ak
- hsa-miR-548am-5p
- hsa-miR-548ap-5p
- hsa-miR-548aq-5p
- hsa-miR-548ar-5p
- hsa-miR-548as-5p
- hsa-miR-548au-5p
- hsa-miR-548aw
- hsa-miR-548ay-5p
- hsa-miR-548b-5p
- hsa-miR-548bb-5p
- hsa-miR-548c-3p
- hsa-miR-548c-5p
- hsa-miR-548d-5p
- hsa-miR-548f-5p
- hsa-miR-548g-5p
- hsa-miR-548h-5p
- hsa-miR-548i
- hsa-miR-548j-5p
- hsa-miR-548o-5p
- hsa-miR-548w
- hsa-miR-548x-5p
- hsa-miR-548y
- hsa-miR-559
- hsa-miR-5680
- hsa-miR-5699-5p
- hsa-miR-6516-3p
- hsa-miR-6752-3p
- hsa-miR-6887-3p
- hsa-miR-7106-3p
- hsa-miR-7113-3p
- hsa-miR-9-5p
- hsa-miR-92a-3p
- hsa-miR-92b-3p
- hsa-miR-93-5p
